Organism: Homo sapiens
Source: Rat Genome Database disease ontology annotations
Evidence codes: IAGP association of genotype and phenotype; IEP expression pattern; ISO sequence orthology

Genes annotated directly (9):
- AMBP (alpha-1-microglobulin/bikunin precursor): IEP PMID:16622176; ISO PMID:15533056
- BGLAP (bone gamma-carboxyglutamate protein): IEP PMID:21908029
- CASR (calcium sensing receptor): IAGP PMID:17018660; IAGP PMID:20602573; IAGP PMID:21966463 | susceptibility, IAGP PMID:21183554
- CAT (catalase): ISO PMID:21557843
- F2 (coagulation factor II, thrombin): ISO PMID:16981243
- FN1 (fibronectin 1): IAGP PMID:19616291; ISO PMID:11025758
- IL1RN (interleukin 1 receptor antagonist): IAGP PMID:17258699
- PTH (parathyroid hormone): IEP PMID:23470222
- SLC34A3 (solute carrier family 34 member 3): IAGP from ClinVar; IAGP from ClinVar PMID:24176905

Further genes annotated to more specific terms (29):
SLC3A1, HOGA1, KCNJ1, ATRX, SLC26A1, IFNG, GSTP1, OXGR1, SLC5A2, TRPM7, ABCC6, MPO, COL2A1, ADAMTS2, NHERF1, SLC25A25, AIRE, SPP1, CA2, CLCN5, MGP, POMC, CLDN14, AGXT, COL4A4,
SLC34A1, SOD1, EPHB4, CD44

Disease: calcium oxalate nephrolithiasis
A nephrolithiasis that is characterized by characterized by stones composed of calcium oxalate and that has material basis in compound heterozygous mutation in the SLC26A1 gene on chromosome 4p16.
Identifier: DOID:0080652
Synonyms: calcium oxalate urolithiasis; CAON
Parent terms: is a nephrolithiasis
Child terms with annotated genes: hypophosphatemic nephrolithiasis/osteoporosis (3); X-linked nephrolithiasis type I (1); Calcium Oxalate Nephrolithiasis 1 (1); Kidney Calculi (29); Calcium Oxalate Nephrolithiasis 2 with Nephrocalcinosis (1)
